GO term: phosphopyruvate hydratase activity
Species: Pseudomonas aeruginosa PAO1
Database: Gene Ontology annotations
Description: Catalysis of the reaction: 2-phospho-D-glycerate = phosphoenolpyruvate + H2O.
Identifier: GO:0004634
Synonyms: 2-phospho-D-glycerate-hydrolase activity
Parent terms: is a hydro-lyase activity
Aspect: molecular function
Evidence codes: IBA biological aspect of ancestor; IEA electronic annotation

Genes annotated directly (1):
- eno (enolase): enables, IEA; IBA
